Chronic active hepatitis
Homo sapiens, DisGeNET, all sources

UMLS: C0520463
Class: Disease or Syndrome

Score 0.3 or more (22):
- IFNA2 (interferon alpha 2)
- CP (ceruloplasmin)
- HGF (hepatocyte growth factor)
- ACTA2 (actin alpha 2, smooth muscle)
- ATOX1 (antioxidant 1 copper chaperone)
- ATP7A (ATPase copper transporting alpha)
- CASP3 (caspase 3)
- CAT (catalase)
- GPX1 (glutathione peroxidase 1)
- KRT7 (keratin 7)
- KRT19 (keratin 19)
- SMAD2 (SMAD family member 2)
- MET (MET proto-oncogene, receptor tyrosine kinase)
- MKI67 (marker of proliferation Ki-67)
- MT1A (metallothionein 1A)
- SOD1 (superoxide dismutase 1)
- STAT3 (signal transducer and activator of transcription 3)
- TGFB1 (transforming growth factor beta 1)
- CCS (copper chaperone for superoxide dismutase)
- COX17 (cytochrome c oxidase copper chaperone COX17)
- GNMT (glycine N-methyltransferase)
- COMMD1 (copper metabolism domain containing 1)

Score 0.1 to 0.3 (9):
C4B, AIRE, CYP11B1, CYP21A2, CYP21A1P, KRT8, KRT18, POMC, ALMS1

Score below 0.1, mostly text-mined (91):
TNXB CYP2B6 NR3C1 STAR CYP17A1 GH1 HLA-A HLA-B SERPINA1 REN NR0B1 AR CYP11A1 CYP19A1 GPT HFE HSD11B2 IGF2 KRAS MC2R NR3C2 POR RNU1-4 TNF TNXA
SERPINA3 ACACA AMH CXCR5 CDKN2A CRH CYP2C19 CYP2D6 DLAT DMBT1 DYNC1H1 ERBB2 ESR1 FHIT GPI GRB7 HLA-DRB1 HSD3B2 HSD17B3 TNC IFNA1 IFNA13 IFNB1 IL1B IL1RN
IL18 KLRC1 LEP MARK1 MDM2 MHS2 MMP13 NOTCH3 PAEP PCNA POLA1 EIF2AK2 RIT2 RYR1 SHBG SRY STAT1 SULT2A1 SERPINA7 TP53 TXNRD1 UROD XPO1 HSD17B6 HSPB3
SELENBP1 ADIPOQ CHST3 BMS1 DCTN3 CHP1 PHB2 CCHCR1 CFC1 TBL1XR1 HAVCR2 ATAD1 SFXN1 RBM45 DOCK11 WG
